Therapeutic Target Database, clinical trial target

Drugs by highest clinical status
Phase 1: STM 434 (inhibitor)

Function: Inhibins and activins inhibit and activate, respectively, the secretion of follitropin by the pituitary gland. Inhibins/activins are involved in regulating a number of diverse functions such as hypothalamic and pituitary hormone secretion, gonadal hormone secretion, germ cell development and maturation, erythroid differentiation, insulin secretion, nerve cell survival, embryonic axial development or bone growth, depending on their subunit composition. Inhibins appear to oppose the functions of activins.
Synonyms: Inhibin beta; Activin beta
Gene: INHBA; INHBB; INHBC; INHBE
Target: Activin (ACT)
